Set: Generalized amyotrophy
Species: Homo sapiens
Database: Enrichr library DisGeNET
Set type: genes associated with a disease
Resource: https://www.disgenet.org

Genes (28):
- ACADSB (acyl-CoA dehydrogenase short/branched chain)
- ALDH18A1 (aldehyde dehydrogenase 18 family member A1)
- BAG3 (BAG cochaperone 3)
- BIN1 (bridging integrator 1)
- COL12A1 (collagen type XII alpha 1 chain)
- COL6A1 (collagen type VI alpha 1 chain)
- COL6A2 (collagen type VI alpha 2 chain)
- COL6A3 (collagen type VI alpha 3 chain)
- DNA2 (DNA replication helicase/nuclease 2)
- DOK7 (docking protein 7)
- LAMP2 (lysosome associated membrane protein 2)
- LMNA (lamin A/C)
- LMNB2 (lamin B2)
- MGME1 (mitochondrial genome maintenance exonuclease 1)
- MUSK (muscle associated receptor tyrosine kinase)
- MYOD1 (myogenic differentiation 1)
- NAGA (alpha-N-acetylgalactosaminidase)
- PEX5 (peroxisomal biogenesis factor 5)
- POLG (DNA polymerase gamma, catalytic subunit)
- PYROXD1 (pyridine nucleotide-disulphide oxidoreductase domain 1)
- RAPSN (receptor associated protein of the synapse)
- SELENON (selenoprotein N)
- SLC16A2 (solute carrier family 16 member 2)
- SLC52A2 (solute carrier family 52 member 2)
- TIMM8A (translocase of inner mitochondrial membrane 8A)
- TK2 (thymidine kinase 2)
- TRIP4 (thyroid hormone receptor interactor 4)
- YARS2 (tyrosyl-tRNA synthetase 2)
